# ZNF213 (zinc finger protein 213)

Organism: Homo sapiens
Source: ChEA3 tissue library, lung
Content: genes co-expressed with the factor in samples of this tissue

Co-expressed genes (300):
LRFN3 RP5-934G17.6 C11orf42 RP11-261C10.7 RP11-60C6.5 BMPR1AP2 RP11-680G24.1 AC124914.3 RP11-510I21.1 MNT IL6STP1 CTD-2561J22.3 SCAF1 ZNF787 RP11-584P21.4 FSD2 RP11-589M4.4 UBALD1 TBC1D10B MTCO3P43 NFKBIB NRBF2P5 AC136352.3 ZNF865 LLNLF-173C4.1
ZNF777 ZNF768 NAP1L1P2 SNHG28 RP11-397P13.6 CDSN NUBP2 ATP8A2P2 BCL9L PCNX3 RP11-488L18.1 EPN1 SYVN1 SDAD1P2 AXIN1 MEX3D NR2F6 FBXL19 FABP5P11 ZNF598 RP11-10L12.2 POMT2 MAP1S RP11-45M22.4 GAREM2
AKT1S1 MGAT4B WIZ PANX2 SOX12 HSF5 GNB2 TRAF7 ZNF628 TOR4A FAM234A KLF16 TMEM184B SACK1H RHBDL1 RPUSD1 USF2 MEN1 MLST8 MAP7D1 LONP1 ATXN2L AC011295.1 FAM3A GSK3A
TMEM250 XAB2 CCDC120 VASN FBRS FTH1P11 MARK2 IER5L REPIN1 AC012358.4 MAP3K10 TBL3 SYS1-DBNDD2 SLC6A9 KLC2 RP4-734P14.4 HSF1 ACTMAP WDR24 PGAP6 CAPN15 RANBP3 SCRIB GGTLC2 ECI1
IRF2BPL TKFC PKN1 ZNF319 MICALL1 FOXO3B RP11-291L22.9 GLIS2 DDA1 ATP6V0C RP11-347C12.3 DDX41 SLC25A22 CH17-125A10.1 FZD2 RAVER1 GIPC1 SLC2A4RG RAB35 AKT2 SLC52A2 RP11-385D13.1 RNF151 FRMD8 MAFG
CHPF PGLS ZFPM1 GFER G6PC3 LASP1 USP5 KCTD2 MEGF8 SLC33A2 ZNF205 HSPA8P18 CNOT3 WNT7B INTS5 TMEM143 BAIAP2L2 ZNF48 WBP1 MIER2 PRR12 MYPOP ESRRA SLC1A5 INTS1
KISS1R GTF2IRD1 GJD3 ZSWIM9 RFNG COASY HCN1 CBX4 BHLHA9 TPRN SLC4A2 HCFC1 LTBR ZNF446 LRRC45 SERINC4 EVI5L KARS1P3 TPI1P3 ZNF358 CEP170P1 CAPN1 PIK3R2 CHERP TLE1P1
INAVA DAP GPC1 RABL6 ATXN7L3 MAP2K2 NLGN2 CANT1 SLC3A2 TIGD5 ENTREP3 MRPL37P1 SEZ6L2 PGAM1P11 BBC3 NACC1 PYCR1 COG8 CPTP CENPB AP3D1 SCAMP4 ULK1 TMEM214 CDC42EP2
POLRMT CBX8 TMEM86B ADRM1 AP2A1 ABTB2 ATP5MF-PTCD1 RBCK1 U2AF2 TRIP6 SLC7A5 TELO2 CIZ1 APBA1 CLPTM1 TPBG YKT6 SURF6 LARP1 EXD1 CAPNS1 DECR2 LLGL1 SEMA3F RNF40
TNRC18 MRPL12 CORO1B COX18 B4GALT7 NOA1 TSR3 NME2 HSP90AB3P MAZ VPS33A PAK4 IRAK1 ADM2 HNRNPUL2-BSCL2 MBOAT7 XRCC3 EEIG1 NCOR2 RAI1 CLTCL1 SPHK2 ISOC2 G6PD GPR75-ASB3
SETD1A PLCD3 BCAN FASTKD4 ARHGEF18 FOXK1 LRP5 CCDC86 KIAA1549 MACROD1 HSPBP1 PLXNB2 PELP1 SNX8 C8orf82 FSCN1 RNF44 ABC13-47656900H15.1 NTHL1 ACTG1P9 MROH6 TLE1 SNX15 RP4-583P15.15 DOK7
TTYH3 B3GNT3 TMEM184A SF3B4 SRP68 ZNF282 PPP6R1 MAP3K11 BTBD2 SF3A2 UNC45A PRR22 SDF2L1 LAMA5 CCDC136 TRIM11 CDT1 FBRSL1 GATAD2A LRP10 PPP1R14B NUP62 NATD1 IQCE NELFB
